Organism: Homo sapiens
Source: PanelApp Australia gene panels (green: diagnostic grade; amber: borderline; red: low evidence) (part 4 of 6)

Genes on the panel, continued:
- LAMC2: red, (biallelic; Epidermolysis bullosa, junctional 3B, severe, MIM# 619786)
- LAMP2: amber, (x-linked; Danon disease, MIM# 300257)
- LAMTOR2: red, (biallelic; Immunodeficiency due to defect in MAPBP-interacting protein, MIM#	610798) PMID:17195838
- LARGE1: red, (biallelic; Muscular dystrophy-dystroglycanopathy (congenital with brain and eye anomalies), type A, 6, MIM# 613154; Muscular dystrophy-dystroglycanopathy (congenital with )
- LARS1: red, (biallelic; Infantile liver failure syndrome)
- LARS2: red, (biallelic; Hydrops, lactic acidosis, and sideroblastic anemia, MIM# 617021; Perrault syndrome 4, MIM#	615300)
- LAT: green, (biallelic; Immunodeficiency 52, MIM# 617514)
- LBR: red, (monoallelic; Pelger-Huet anomaly; Reynolds syndrome)
- LDB3: red, (monoallelic; Myofibrillar myopathy)
- LDLR: green, (biallelic; Hypercholesterolemia, familial, 1, MIM# 143890)
- LEP: green, (biallelic; Obesity, morbid, due to leptin deficiency (MIM#614962)) PMID:26567097
- LEPR (leptin receptor): green, (biallelic; Obesity, morbid, due to leptin receptor deficiency (MIM#614963)) PMID:33137293
- LGI1: red, (monoallelic; Epilepsy, familial temporal lobe, 1)
- LHB: red, (biallelic; Hypogonadism)
- LHFPL5 (LHFPL tetraspan subfamily member 5): green, (biallelic; Deafness, autosomal recessive 67, MIM# 610265)
- LHX3: green, (biallelic; Pituitary hormone deficiency, combined, MIM#221750)
- LHX4: green, (monoallelic; Pituitary hormone deficiency, combined, 4, MIM#	262700)
- LIAS: red, (biallelic; Hyperglycinemia, lactic acidosis, and seizures MIM#614462) PMID:24334290 PMID:24777537
- LIFR: red, (biallelic; Stuve-Wiedemann syndrome/Schwartz-Jampel type 2 syndrome, MIM# 601559)
- LIG1: green, (biallelic; Immunodeficiency 96, MIM#	619774) PMID:30395541
- LIG4: green, (biallelic; LIG4 syndrome, MIM# 606593) PMID:16088910 PMID:9823897
- LIPA: green, (biallelic; Wolman syndrome, MIM#278000)
- LITAF: red, (monoallelic; Charcot-Marie-Tooth disease, type 1C, MIM# 601098)
- LMBRD1: green, (biallelic; Methylmalonic aciduria and homocystinuria, MIM#277380)
- LMNA: red, (monoallelic; Cardiomyopathy, dilated, 1A, MIM# 115200)
- LMNB2: red, (monoallelic; Lipodystrophy, partial)
- LMOD3: red, (biallelic; Nemaline myopathy 10, MIM# 616165)
- LMX1A: red, (monoallelic; Deafness, autosomal dominant 7 MIM#601412)
- LMX1B: red, (monoallelic; Nail-patella syndrome, MIM# 161200, MONDO:0008061)
- LOX: amber, (monoallelic; Aortic aneurysm, familial thoracic 10, MIM#617168)
- LOXHD1 (lipoxygenase homology PLAT domains 1): green, (biallelic; Deafness, autosomal recessive 77, MIM# 613079)
- LPIN1: red, (biallelic; Myoglobinuria, acute recurrent, autosomal recessive MIM#268200)
- LPIN2: red, (biallelic; Majeed syndrome)
- LPL: green, (biallelic; Lipoprotein lipase deficiency, MIM# 238600)
- LPP: red, (monoallelic; Tetralogy of Fallot)
- LRBA: green, (biallelic; Immunodeficiency, common variable, 8, with autoimmunity MIM# 614700) PMID:22608502 PMID:22721650
- LRP2: red, (biallelic; Donnai-Barrow syndrome, MIM#222448)
- LRP4: red, (biallelic; Myasthenic syndrome, congenital, 17 , MIM#616304)
- LRP5: green, (biallelic; Osteoporosis-pseudoglioma syndrome, MIM# 259770)
- LRPPRC: red, (biallelic; Mitochondrial complex IV deficiency, nuclear type 5, (French-Canadian) MIM#220111)
- LRRK2: red, (monoallelic; Parkinson disease)
- LRSAM1: red, (both monoallelic and biallelic; Charcot-Marie-Tooth disease, axonal, type 2P, MIM# 614436)
- LRTOMT: green, (biallelic; Deafness, autosomal recessive 63, MIM# 611451)
- LTBP4: red, (biallelic; Cutis laxa, autosomal recessive, type IC (MIM# 613177))
- LUM: red, (monoallelic; Amyotrophic lateral sclerosis)
- LYST: green, (biallelic; Chediak-Higashi syndrome, MIM#214500)
- LYZ: red, (monoallelic; Amyloidosis, systemic)
- MAD2L2: red, (biallelic; Fanconi anemia, complementation group V, MIM# 	617243) PMID:27500492
- MAFB: green, (monoallelic; Multicentric carpotarsal osteolysis syndrome (MIM#166300)) PMID:33975323
- MAGI2 (membrane associated guanylate kinase, WW and PDZ domain containing 2): red, (biallelic; Nephrotic syndrome, type 15, MIM# 617609)
- MAGT1: green, (x-linked; Immunodeficiency, X-linked, with magnesium defect, Epstein-Barr virus infection and neoplasia (MIM# 300853)) PMID:31036665 PMID:31714901
- MALT1 (MALT1 paracaspase): green, (biallelic; Immunodeficiency 12 MIM# 615468)
- MAN2B1: green, (biallelic; Mannosidosis, alpha-, types I and II, MIM# 248500)
- MAP2K1: red, (monoallelic; Cardiofaciocutaneous syndrome 3, MIM# 615279)
- MAP2K2: red, (monoallelic; Cardiofaciocutaneous syndrome 4, MIM# 615280)
- MAPK10: red, (monoallelic; Epileptic encephalopathy)
- MAPT: red, (monoallelic; Dementia, frontotemporal, with or without parkinsonism)
- MARVELD2 (MARVEL domain containing 2): green, (biallelic; Deafness, autosomal recessive 49, MIM# 610153)
- MAT1A: red, (both monoallelic and biallelic; Methionine adenosyltransferase deficiency MIM#250850)
- MATN4: red, (biallelic; Multiple anomalies)
- MAX (MYC associated transcriptional regulator X): red, (monoallelic; Multiple endocrine neoplasia, type V, MIM#	621678)
- MBTPS2: red, (x-linked; IFAP syndrome with or without BRESHECK syndrome MIM#308205)
- MC2R: green, (biallelic; Glucocorticoid deficiency, due to ACTH unresponsiveness, MIM#	202200)
- MCCC1: red, (biallelic; 3-Methylcrotonyl-CoA carboxylase 1 deficiency MIM#210200) PMID:22642865 PMID:31730530
- MCCC2 (methylcrotonyl-CoA carboxylase subunit 2): red, (biallelic; 3-Methylcrotonyl-CoA carboxylase 2 deficiency MIM#210210) PMID:22642865
- MCEE: green, (biallelic; Methylmalonyl-CoA epimerase deficiency MIM#251120)
- MCFD2: amber, (biallelic; Factor V and factor VIII, combined deficiency of, MIM# 613625)
- MCOLN1: red, (biallelic; Mucolipidosis IV, MIM# 252650)
- MCPH1: red, (biallelic; Microcephaly 1, primary, autosomal recessive, MIM# 251200)
- MECP2: red, (x-linked; MECP2-related disorders Rett syndrome, MIM# 312750 Mental retardation, X-linked, syndromic 13, MIM# 300055)
- MED12: red, (x-linked; Ohdo syndrome, X-linked MIM#300895; Lujan-Fryns syndrome MIM#309520)
- MED13L: red, (monoallelic; Transposition of great arteries)
- MED20: red, (monoallelic; Congenital heart disease)
- MED25: red, (biallelic; Congenital cataract-microcephaly-naevus flammeus syndrome MONDO:0014643; Basel-Vanagait-Smirin-Yosef syndrome, MIM# 616449) PMID:25792360 PMID:32816121
- MEFV: green, (biallelic; Familial Mediterranean fever MIM# 249100)
- MEGF10: red, (biallelic; Myopathy, areflexia, respiratory distress, and dysphagia, early-onset, MIM# 614399)
- MEN1: amber, (monoallelic; Multiple endocrine neoplasia 1, MIM#131100)
- MESD: green, (biallelic; Osteogenesis imperfecta, type XX, MIM#	618644) PMID:31564437 PMID:35092157
- MESP2 (mesoderm posterior bHLH transcription factor 2): red, (biallelic; Spondylocostal dysostosis, autosomal recessive 2)
- MFN2: red, (both monoallelic and biallelic; Charcot-Marie-Tooth disease, axonal, type 2A2A, OMIM #609260; Charcot-Marie-Tooth disease, axonal, type 2A2B, OMIM #617087)
- MFSD8: red, (biallelic; Ceroid lipofuscinosis, neuronal, 7, MIM# 610951) PMID:31597037
- MGAT2: red, (biallelic; Congenital disorder of glycosylation, type IIa, MIM# 212066; MGAT2-CDG, MONDO:0008908) PMID:22105986 PMID:31420886
- MGP: red, (biallelic; Keutel syndrome, MIM #245150)
- MIB1: red, (monoallelic; Left ventricular noncompaction)
- MIR96: red, (monoallelic; Hearing loss)
- MITF: green, (both monoallelic and biallelic; Waardenburg syndrome, type 2A, MIM# 193510; Deafness)
- MKKS: red, (biallelic; Bardet-Biedl syndrome 6 (MIM#605231); McKusick-Kaufman syndrome, MIM# 236700)
- MKS1: red, (biallelic; Joubert syndrome 28, MIM# 617121 MONDO:0014928; Meckel syndrome 1, MIM# 249000 MONDO:0009571)
- MLC1: red, (biallelic; Megalencephalic leukoencephalopathy with subcortical cysts OMIM#604004)
- MLH1: green, (biallelic; Mismatch repair cancer syndrome 1, MIM# 276300)
- MLPH: red, (biallelic; Griscelli syndrome type 3)
- MLYCD: green, (biallelic; Malonyl-CoA decarboxylase deficiency, MIM# 248360)
- MMAA: green, (biallelic; Methylmalonic aciduria, vitamin B12-responsive, MIM#251100)
- MMAB: green, (biallelic; Methylmalonic aciduria, vitamin B12-responsive, due to defect in synthesis of adenosylcobalamin, cblB complementation type, MIM#251110)
- MMACHC: green, (biallelic; Methylmalonic aciduria and homocystinuria, cblC type, MIM#277400)
- MMADHC: green, (biallelic; Methylmalonic aciduria and homocystinuria, cblD type, MIM#277410)
- MMUT: green, (biallelic; Methylmalonic aciduria, mut(0) type, MIM#	251000)
- MNX1: green, (biallelic; Permanent neonatal diabetes mellitus, MONDO:0100164, MNX1-related) PMID:36586106
- MOCS1: green, (biallelic; Molybdenum cofactor deficiency, MIM#252150) PMID:20385644 PMID:26343839
- MOCS2: red, (biallelic; Molybdenum cofactor deficiency B, MIM#252160)
- MOGS: red, (biallelic; Glucosidase 1 deficiency)
- MPDU1 (mannose-P-dolichol utilization defect 1): red, (biallelic; Congenital disorder of glycosylation, type If, MIM# 609180; MPDU1-CDG, MONDO:0012211) PMID:11733564 PMID:11733556
- MPI: green, (biallelic; Congenital disorder of glycosylation, type Ib, MIM# 602579) PMID:32266963 PMID:19101627
- MPL: green, (biallelic; Thrombocytopenia, congenital amegakaryocytic, MIM# 604498) PMID:32703794
- MPV17: red, (biallelic; Mitochondrial DNA depletion syndrome 6 (hepatocerebral type), MIM# 256810)
- MPZ (myelin protein zero): red, (both monoallelic and biallelic; Charcot Marie Tooth disease, dominant intermediate D, 60779; Neuropathy, congenital hypomyelinating, 605253)
- MPZL2: red, (biallelic; Deafness, autosomal recessive 111 MIM#618145)
- MRAP: green, (biallelic; Glucocorticoid deficiency 2, MIM#	607398)
- MRPS16: red, (biallelic; Mitochondrial respiratory chain disorder)
- MRPS22: red, (biallelic; Mitochondrial respiratory chain disorder)
- MSH2: green, (biallelic; Mismatch repair cancer syndrome 2, MIM# 619096)
- MSH6: green, (biallelic; Mismatch repair cancer syndrome 3, MIM# 619097)
- MSRB3: red, (biallelic; Deafness, autosomal recessive)
- MSX2: red, (monoallelic; Craniosynostosis 2 (MIM#604757); Parietal foramina 1 (MIM#168500))
- MT-ND1: red, (mitochondrial; Leber hereditary optic neuropathy)
- MT-ND4: red, (mitochondrial; Leber hereditary optic neuropathy)
- MT-ND6 (mitochondrially encoded NADH dehydrogenase 6): red, (mitochondrial; Leber hereditary optic neuropathy)
- MT-RNR1: green, (mitochondrial; Aminoglycoside sensitivity)
- MTHFD1 (methylenetetrahydrofolate dehydrogenase, cyclohydrolase and formyltetrahydrofolate synthetase 1): green, (biallelic; Combined immunodeficiency and megaloblastic anemia with or without hyperhomocysteinaemia MIM # 617780) PMID:32414565 PMID:19033438
- MTHFR: red, (biallelic; Homocystinuria due to MTHFR deficiency MIM#236250) PMID:34214447
- MTHFS: red, (biallelic; Neurodevelopmental disorder with microcephaly, epilepsy, and hypomyelination, 618367) PMID:30031689 PMID:31844630
- MTM1: red, (x-linked; Myopathy, centronuclear, X-linked, MIM# 310400)
- MTO1: red, (biallelic; Hypertrophic cardiomyopathy & lactic acidosis)
- MTR: green, (biallelic; Homocystinuria-megaloblastic anaemia, cblG complementation type, MIM# 250940) PMID:25526710
- MTRR: green, (biallelic; Methylmalonic aciduria and homocystinuria, MIM#236270) PMID:25526710
- MTTP: green, (biallelic; Abetalipoproteinemia, MIM# 200100)
- MUC5B: red, (monoallelic; Pulmonary fibrosis, idiopathic)
- MUSK: green, (biallelic; Congenital myasthenic syndrome, MIM#616325)
- MUTYH: red, (biallelic; Adenomas, multiple colorectal, MIM# 608456)
- MVK: green, (biallelic; Mevalonic aciduria, MIM# 610377) PMID:32066461
- MYBPC1: red, (both monoallelic and biallelic; Myopathy, congenital, with tremor MIM#618524; Lethal congenital contracture syndrome 4, MIM# 614915) PMID:23873045 PMID:20045868
- MYBPC3 (myosin binding protein C3): red, (monoallelic; Cardiomyopathy, familial hypertrophic; Cardiomyopathy, dilated)
- MYCN: red, (monoallelic; Feingold syndrome 1, MIM# 164280)
- MYD88: green, (biallelic; Immunodeficiency 68, MIM# 612260) PMID:18669862 PMID:20538326
- MYH11: amber, (monoallelic; Aortic aneurysm, familial thoracic 4, MIM#160745)
- MYH14: red, (monoallelic; Deafness, autosomal dominant 4A, MIM# 600652; Peripheral neuropathy, myopathy, hoarseness, and hearing loss 614369) PMID:34681017
- MYH2: red, (biallelic; Proximal myopathy and ophthalmoplegia, MIM# 605637)
- MYH3: red, (both monoallelic and biallelic; Arthrogryposis, distal, type 2A (Freeman-Sheldon) 193700; Arthrogryposis, distal, type 2B3 (Sheldon-Hall) 618436)
- MYH6: red, (monoallelic; Cardiomyopathy, dilated; Cardiomyopathy, familial hypertrophic)
- MYH7: green, (biallelic; Cardiomyopathy, hypertrophic, 1, MIM# 192600)
- MYH9: red, (monoallelic; Deafness, autosomal dominant 17, MIM# 603622; Macrothrombocytopenia and granulocyte inclusions with or without nephritis or sensorineural hearing loss, MIM# 155)
- MYL2: amber, (monoallelic; Cardiomyopathy, hypertrophic, 10, MIM# 608758)
- MYL3: amber, (monoallelic; Cardiomyopathy, hypertrophic, 8, MIM# 608751)
- MYLK: amber, (monoallelic; Aortic aneurysm, familial thoracic 7, MIM#613780)
- MYLK2: red, (unknown; Cardiomyopathy, hypertrophic)
- MYO15A: green, (biallelic; Deafness, autosomal recessive 3, MIM# 600316)
- MYO1C: red, (biallelic; Sensorineural hearing loss)
- MYO1E: red, (biallelic; Focal segmental glomerulosclerosis)
- MYO1F: red, (biallelic; Sensorineural hearing loss)
- MYO3A: green, (biallelic; Deafness, autosomal recessive 30, MIM:607101)
- MYO5A (myosin VA): red, (biallelic; Griscelli syndrome)
- MYO6: green, (biallelic; Deafness, autosomal recessive 37, MIM# 607821)
- MYO7A: green, (biallelic; Deafness, autosomal recessive 2, 600060; Usher syndrome, type 1B, MIM# 276900)
- MYO9A: red, (biallelic; Myasthenic syndrome, congenital, 24, presynaptic, MIM#	618198)
- MYOM1: red, (monoallelic; Cardiomyopathy, hypertrophic)
- MYOT: red, (monoallelic; Myofibrillar myopathy)
- MYOZ2: red, (monoallelic; Cardiomyopathy, hypertrophic)
- MYPN: red, (monoallelic; Cardiomyopathy, hypertrophic; Cardiomyopathy, dilated)
- MYSM1: green, (biallelic; Bone marrow failure syndrome 4, MIM#	618116)
- NAA10: red, (x-linked; N-terminal acetyltransferase deficiency)
- NAA15: red, (monoallelic; Congenital heart disease)
- NAGA: red, (biallelic; Kanzaki disease, MIM# 609242)
- NAGLU (N-acetyl-alpha-glucosaminidase): green, (biallelic; Mucopolysaccharidosis type IIIB (Sanfilippo B), MIM# 252920)
- NAGS: green, (biallelic; N-acetylglutamate synthetase deficiency, MIM#237310)
- NAXD: amber, (biallelic; Encephalopathy, progressive, early-onset, with brain edema and/or leukoencephalopathy, 2 MIM#618321) PMID:30576410 PMID:31755961
- NAXE: red, (biallelic; Encephalopathy, progressive, early-onset, with brain oedema and/or leukoencephalopathy, MIM# 617186) PMID:27122014 PMID:27616477
- NBN: red, (biallelic; Nijmegen breakage syndrome, MIM#251260)
- NCF1: amber, (biallelic; Chronic granulomatous disease, MIM#233700) PMID:27178966
- NCF2: green, (biallelic; Chronic granulomatous disease, MIM#233710) PMID:27178966
- NCF4: green, (biallelic; Granulomatous disease, chronic, autosomal recessive, cytochrome b-positive, type III MIM#613960)
- NDP: red, (x-linked; Norrie disease, MIM# 310600)
- NEB: red, (biallelic; Nemaline myopathy 2, autosomal recessive 256030; Arthrogryposis multiplex congenita 6, MIM# 619334)
- NEBL: red, (monoallelic; Cardiomyopathy, dilated)
- NECTIN1: red, (biallelic; Cleft lip / palate)
- NEDD4L: red, (monoallelic; Epilepsy, photosensitive generalised)
- NEFL: red, (both monoallelic and biallelic; Charcot-Marie-Tooth disease, dominant intermediate G, MIM# 617882; Charcot-Marie-Tooth disease, type 1F, MIM# 607734)
- NEK1: red, (biallelic; Short-rib thoracic dysplasia 6 with or without polydactyly, MIM# 263520) PMID:22499340 PMID:21211617
- NEK8: red, (biallelic; MONDO:0014174; Renal-hepatic-pancreatic dysplasia 2, MIM# 615415) PMID:26967905 PMID:33131162
- NEU1: red, (biallelic; Sialidosis, type I and type II, MIM# 256550)
- NEUROG3: green, (biallelic; Diarrhoea 4, malabsorptive, congenital, MIM# 610370) PMID:32574610 PMID:16855267
- NEXN: red, (monoallelic; Cardiomyopathy, familial hypertrophic; Cardiomyopathy, dilated)
- NF1: red, (monoallelic; Neurofibromatosis, type 1, MIM# 162200) PMID:31010905
- NF2 (NF2, moesin-ezrin-radixin like (MERLIN) tumor suppressor): red, (monoallelic; Neurofibromatosis, type 2 (MIM# 101000))
- NFATC1: red, (biallelic; Congenital heart disease)
- NFKBIA: green, (monoallelic; Ectodermal dysplasia and immunodeficiency 2 MIM# 612132)
- NGLY1: red, (biallelic; Congenital disorder of deglycosylation, MIM# 615273)
- NHEJ1: green, (biallelic; Severe combined immunodeficiency with microcephaly, growth retardation, and sensitivity to ionizing radiation, MIM#611291)
- NHERF1: red, (monoallelic; Nephrolithiasis/osteoporosis, hypophosphatemic, 2)
- NHLRC1: red, (biallelic; Epilepsy, progressive myoclonic 2B (Lafora), MIM# 254780)
- NHP2: red, (biallelic; Dyskeratosis congenita)
- NIN: red, (biallelic; Seckel syndrome)
- NIPAL4: green, (biallelic; Ichthyosis, congenital, autosomal recessive 6, MIM# 612281) PMID:31532840
- NIPBL: red, (monoallelic; Cornelia de Lange syndrome 1, MIM# 122470)
- NKX2-1: green, (monoallelic; Choreoathetosis, hypothyroidism, and neonatal respiratory distress MIM#610978)
- NKX2-5: green, (monoallelic; Atrial septal defect 7, with or without AV conduction defects, MIM#	108900)
- NKX3-2: red, (biallelic; Spondylo-megaepiphyseal-metaphyseal dysplasia)
- NLGN3: red, (unknown; Autism)
- NLGN4X (neuroligin 4 X-linked): red, (x-linked; Intellectual developmental disorder, X-linked MIM#300495)
- NLRP3: amber, (monoallelic; Familial cold inflammatory syndrome 1, MIM#120100 Muckle-Wells syndrome, MIM#191900 CINCA syndrome, MIM#607115 Deafness, autosomal dominant 34, with or without ) PMID:25038238
- NLRP7: red, (biallelic; Hydatidiform mole)
- NME8: red, (biallelic; Ciliary dyskinesia, primary)
- NNT: green, (biallelic; Glucocorticoid deficiency 4, with or without mineralocorticoid deficiency, MIM#	614736) PMID:26548497
- NOG: red, (monoallelic; NOG-related symphalangism spectrum disorder MONDO:0100521)
- NOP10: red, (biallelic; Dyskeratosis congenita)
- NOTCH1: red, (monoallelic; Aortic valve disease)
- NOTCH2 (notch receptor 2): red, (monoallelic; Alagille syndrome 2 (MIM#610205); Hajdu-Cheney syndrome (MIM#102500))
- NOTCH3: red, (monoallelic; Cerebral arteriopathy with subcortical infarcts and leukoencephalopathy 1, MIM# 125310)
- NPC1: green, (biallelic; Niemann-Pick disease type C1, MIM#257220) PMID:29625568
- NPC2: green, (biallelic; Niemann-Pick disease type C2, MIM#607625) PMID:29625568
- NPHP1: red, (biallelic; Joubert syndrome 4, MIM# 609583; Nephronophthisis 1, juvenile, MIM# 256100)
- NPHP3: red, (biallelic; Renal-hepatic-pancreatic dysplasia 1, MIM# 208540)
- NPHP4: red, (biallelic; Nephronophthisis 4, MIM# 606966 Senior-Loken syndrome 4, MIM# 606996)
- NPHS1: red, (biallelic; Nephrotic syndrome, type 1, MIM# 256300)
- NPPA: red, (monoallelic; Atrial fibrillation)
- NR0B1: green, (x-linked; Adrenal hypoplasia, congenital (MIM# 300200))
- NR1H4 (nuclear receptor subfamily 1 group H member 4): red, (biallelic; Cholestasis, infantile)
- NR3C2: green, (monoallelic; Pseudohypoaldosteronism type I, autosomal dominant	, MIM#177735)
- NR5A1: green, (monoallelic; Adrenocortical insufficiency, (MIM#612964))
- NRG1: red, (monoallelic; Hirschsprung disease)
- NRXN1: red, (unknown; Autism)
- NSD1: red, (monoallelic; Sotos syndrome 1, MIM# 117550)
- NSDHL: red, (x-linked; CK syndrome; CHILD syndrome)
- NTRK1 (neurotrophic receptor tyrosine kinase 1): red, (biallelic; Congenital insensitivity to pain with anhidrosis MIM#256800)
- NUB1: red, (monoallelic; Congenital heart disease)
- NUP155: red, (biallelic; Atrial fibrillation)
- NUP62: red, (biallelic; Striatonigral degeneration, infantile)
- OAS1: green, (monoallelic; Immunodeficiency 100 with pulmonary alveolar proteinosis and hypogammaglobulinaemia, MIM#618042) PMID:34145065 PMID:29455859
- OAT: green, (biallelic; Gyrate atrophy of choroid and retina with or without ornithinemia MIM#258870)
- OBSL1: red, (biallelic; 3-M syndrome 2, MIM #612921)
- OCA2: red, (biallelic; Albinism, brown oculocutaneous, MIM# 203200; Albinism, oculocutaneous, type II, MIM# 203200)
- OCRL: red, (x-linked; Dent disease 2, MIM# 300555; Lowe syndrome , MIM#309000)
- ODAD2: red, (biallelic; Ciliary dyskinesia, primary, 23, MIM# 615451)
- OFD1: red, (x-linked; Retinitis pigmentosa 23, MIM# 300424; Joubert syndrome 10, MIM# 300804)
- OPA1: red, (both monoallelic and biallelic (but biallelic mutations cause a more severe disease form); Mitochondrial DNA depletion syndrome 14 (encephalocardiomyopathic type)MIM# 616896; Behr syndrome MIM#210000, AR)
- OPA3: red, (monoallelic; Optic atrophy 3 with cataract; 3-methylglutaconic aciduria, type III)
- ORAI1: green, (biallelic; Immunodeficiency 9, MIM# 612782)
- ORC1: red, (biallelic; Meier-Gorlin syndrome 1, MIM# 224690)
- ORC4: red, (biallelic; Meier-Gorlin syndrome)
- ORC6: red, (biallelic; Meier-Gorlin syndrome)
- OSMR: red, (monoallelic; Amyloidosis, primary localized cutaneous, 1 - MIM#105250)
- OSTM1 (osteoclastogenesis associated transmembrane protein 1): red, (biallelic; Osteopetrosis, autosomal recessive 5, MIM#259720) PMID:34011644
- OTC: green, (x-linked; Ornithine transcarbamylase deficiency, MIM#311250)
- OTOA: green, (biallelic; Deafness, autosomal recessive 22, MIM#607039)
- OTOF: green, (biallelic; Deafness, autosomal recessive 9, MIM#601071)
- OTOG: green, (biallelic; Deafness, autosomal recessive 18B - MIM#614945)
- OTOGL: green, (biallelic; Deafness, autosomal recessive 84B, MIM# 614944)
- OTUD4 (OTU deubiquitinase 4): red, (biallelic; Hypogonadotropic hypogonadism, ataxia & dementia)
- OTULIN: green, (biallelic; Autoinflammation, panniculitis, and dermatosis syndrome, MIM# 617099)
- OTX2: green, (monoallelic; Pituitary hormone deficiency, combined, 6, MIM# 613986) PMID:18728160 PMID:35320640
- OXCT1: green, (biallelic; Succinyl CoA:3-oxoacid CoA transferase deficiency, MIM#	245050)
- P2RX2: red, (monoallelic; Hearing loss)
- P2RY12 (purinergic receptor P2Y12): red, (biallelic; Bleeding disorder, platelet-type, 8, MIM# 609821; MONDO:0012354) PMID:29117459 PMID:11196645
- P3H1: green, (biallelic; Osteogenesis imperfecta, type VIII, (MIM# 610915)) PMID:17277775 PMID:18566967
- PABPN1 (poly(A) binding protein nuclear 1): red, (biallelic; Oculopharyngeal muscular dystrophy)
- PAH: green, (biallelic; Phenylketonuria, MIM#261600)
- PAK3: red, (x-linked; Mental retardation syndrome, X-linked 30, MIM#300558)
- PALB2: green, (biallelic; Fanconi anemia, complementation group N, MIM# 610832) PMID:17200671
- PANK2 (pantothenate kinase 2): red, (biallelic; Neurodegeneration with brain iron accumulation 1 (aka Hallervorden-Spatz disease), OMIM 234200)
- PAX3: green, (monoallelic; Waardenburg syndrome, type 1, OMIM 193500)
- PAX5: red, (monoallelic; {Leukemia, acute lymphoblastic, susceptibility to, 3} MIM#615545)
- PAX6 (paired box 6): red, (monoallelic; Aniridia, OMIM 106210)
- PAX8: green, (monoallelic; Hypothyroidism, congenital, due to thyroid dysgenesis or hypoplasia, MIM#	218700) PMID:33272083
- PC: green, (biallelic; Pyruvate carboxylase deficiency, MIM# 266150) PMID:20301764
- PCBD1 (pterin-4 alpha-carbinolamine dehydratase 1): green, (biallelic; Hyperphenylalaninemia, BH4-deficient, D, MIM#	264070)
- PCCA: green, (biallelic; Propionic acidaemia, MIM#606054)
- PCCB: green, (biallelic; Propionicacidaemia, MIM#606054)
- PCDH15: green, (biallelic; Usher syndrome, type 1F 602083, Deafness, autosomal recessive 23 609533)
- PCNT: red, (biallelic; Microcephalic osteodysplastic primordial dwarfism, type II, 210720)
- PCSK9: green, (monoallelic; Hypercholesterolaemia, familial, 3, MIM# 603776)
- PDE11A: red, (monoallelic; Adrenocortical hyperplasia)
- PDE4D: red, (monoallelic; Acrodysostosis 2, with or without hormone resistance, MIM#614613)
- PDHA1: green, (x-linked; Pyruvate dehydrogenase E1-alpha deficiency, MIM# 312170)
- PDHB: green, (biallelic; Pyruvate dehydrogenase E1-beta deficiency, MIM#	614111)
- PDHX: green, (biallelic; Lactic acidaemia due to PDX1 deficiency, MIM# 245349) PMID:20002125 PMID:33092611
- PDLIM3: red, (monoallelic; Cardiomyopathy, dilated)
- PDP1: green, (biallelic; Pyruvate dehydrogenase phosphatase deficiency, MIM# 608782)
- PDSS1: red, (biallelic; Coenzyme Q10 deficiency, primary, 2, MIM#	614651; Deafness - encephaloneuropathy - obesity - valvulopathy Neonatal)
- PDSS2: red, (biallelic; Coenzyme Q10 deficiency, primary, 3, MIM#	614652; Leigh syndrome with nephropathy and COQ10 deficiency)
- PDX1: green, (biallelic; Pancreatic agenesis, MIM# # 260370)
- PDZD7: green, (biallelic; Deafness, autosomal recessive 57, MIM# 618003; Usher syndrome, type IIC, GPR98/PDZD7 digenic, MIM# 605472)
- PEX1: red, (biallelic; Peroxisome biogenesis disorder 1A (Zellweger), MIM#	214100)
- PEX10: red, (biallelic; Peroxisome biogenesis disorder 6A (Zellweger) (MIM#614870))
- PEX11B: red, (biallelic; Peroxisome biogenesis disorder)
- PEX12: red, (biallelic; Peroxisome biogenesis disorder 3A (Zellweger) (MIM#614859))
- PEX13: red, (biallelic; Peroxisome biogenesis disorder 11A (Zellweger) (MIM#614883))
- PEX14 (peroxisomal biogenesis factor 14): red, (biallelic; Zellweger syndrome)
- PEX16: red, (biallelic; Zellweger syndrome)
- PEX19: red, (biallelic; Zellweger syndrome)
- PEX2: red, (biallelic; Peroxisome biogenesis disorder 5A (Zellweger) MIM#614866)
- PEX26: red, (biallelic; Peroxisome biogenesis disorder 7A (Zellweger) MIM#614872)
- PEX3: red, (biallelic; Peroxisome biogenesis disorder 10A (Zellweger) 614882)
- PEX5 (peroxisomal biogenesis factor 5): red, (biallelic; Peroxisome biogenesis disorder 10A (Zellweger) 614882)
- PEX6: red, (biallelic; Peroxisome biogenesis disorder 4A (Zellweger) (MIM#614862))
- PEX7: red, (biallelic; Peroxisome biogenesis disorder 9B, MIM# 614879; Rhizomelic chondrodysplasia punctata, type 1, MIM# 215100)

Panel: Genomic newborn screening: BabyScreen+
This panel has been curated for use by the BabyScreen+ newborn screening project. Criteria used in condition selection: -Analytical validity:the variant spectrum is currently reliably detectable by accredited WGS pipelines. -Clinical validity: the gene-disease relationship is well established (generally corresponding to Strong/Definitive by ClinGen criteria) -Disease onset: exclusively or predominantly in childhood (<5 years) -Disease severity: causing significant morbidity or mortality -Diseases with an effective treatment available that alters the natural history of disease (e.g. medication, dietary supplement, enzyme replacement therapy, transplantation, gene therapy) Desirable: non-genetic confirmatory testing available Sources used in the development of this panel: gene lists developed by BabySeq, NC-Nexus, BeginNGS, BabyBeyond, Acute Care Additional Paediatric Findings, Guardian, Generation Study; additional resources rx-genes (PMID 33350578), TreatableID app (PMID 33845862), ClinGen Pediatric Actionability consensus assertions (definitive, strong and moderate; December 2022). Version 1.0 of the panel was used in the BabyScreen+ study (PMID 38275146, 41068466)
Parent terms: is a Screening
